# de novo centriole assembly

Organism: Xenopus laevis
Source: Gene Ontology annotations
Aspect: biological process
Evidence codes: IDA direct assay; IMP mutant phenotype

Centriole assembly in which a centriole arises de novo, rather than by replication from an existing centriole. This process may occur via different mechanisms. Examples include the deuterosome pathway in multicilated epithelial animal cells and formation of centrioles during parthenogenesis in some insects.

Genes annotated directly (2):
- cdc20b.L (cell division cycle 20B L homeolog): acts upstream of or within, IDA PMID:30405130
- cep70.L (centrosomal protein 70kDa L homeolog): acts upstream of or within, IMP PMID:33285087

Further genes annotated to more specific terms (3):
cep152.L, plk4.L, ccdc78.S

Identifier: GO:0097742
Parent terms: is a centriole assembly
Child terms with annotated genes: de novo centriole assembly involved in multi-ciliated epithelial cell differentiation (3)
